Relations of Homo sapiens CFL2 in MSigDB transcription factor motif sets, through Pathway Commons

CFL2 has its expression controlled by ALX1; ATF1; ATF3; BACH1; CDX2; CEBPA; CEBPB; FOXF2; FOXO1; FOXO3; FOXO4; LEF1; MAFG; MEF2A; NFE2L1; NKX2-1; PAX2; PITX2; POU3F1; POU6F1; RFX1; SOX9; SP1; SRF; SRY.
CFL2 has its expression controlled by TBP; TEAD1; TRAF4.